# bone development disease

Organism: Homo sapiens
Source: Harmonizome dataset DISEASES Text-mining Gene-Disease Association Evidence Scores
Set type: disease
Association: gene-disease associations from automated text-mining of biomedical literature
Measurement: association by text-mining

A bone disease that results_in abnormal growth and development located_in bone or located_in cartilage. (Human Disease Ontology, DOID_0080006)

Genes (999):
FGFR3 FGFR2 COL1A2 COL1A1 COMP RUNX2 SLC26A2 SOX9 CRTAP P3H1 COL2A1 MSX2 TWIST1 COL9A2 FGFR1 MATN3 GLI3 FKBP10 PPIB IFITM5 NOG COL9A3 DLL3 NPR2 COL10A1
CTSK FRAS1 MESP2 ARID1B HOXD13 NELL1 EFNB1 FGF1 COL9A1 SEMA3A PAPSS2 IHH EVC FLNB COL11A2 COL11A2P1 LFNG SERPINF1 TMEM38B FREM2 DYM ALPL ALPG ALPP NPPC
FREM1 EVC2 GDF5 SHH RAB23 SRY SF3B4 TRPV4 FGF9 BGLAP ALX4 HES7 MSX1 GJA1 ACAN FGF8 LMBR1 BMP4 BMP2 GALNS DHCR7 FGF10 PLOD2 RECQL4 PTHLH
SP7 NCOA1 BMP1 PTH SLC35D1 SERPINH1 SLC26A8 TRAPPC2 DLX5 FBXW4 LRP5 NECTIN4 SOST NKX3-2 CCNQ SLC26A3 MATN4 ZP2 TGFB3 FGF4 RPS6KB2 FGF3 EVX2 IL11RA WDR35
FGFR4 NEK1 DCN SHOX PTER PDE4D IBSP MATN1 PTH1R CRELD2 SNX13 ABCC9 PTCH1 PRKAR1A KIF22 SPARC LAX1 CYP51A1 FBN1 P3H4 POR CACNA1C DLX1 SMPD3 C1QTNF3
FGFRL1 THBS3 WNT1 SEM1 SMOC1 TP63 NOTCH1 FRS2 DYNC2H1 FERD3L SBDS DSPP KIF7 GPATCH8 AXIN2 GLB1 FREM3 FGF2 MNX1 IDUA FGF7 CRIM1 ROR2 SOX8 BMP7
FBN2 RNASE1 PJA1 PAPSS1 RUNX1 IDS B3GALT6 CANT1 DLX6 MECOM NEU1 TK1 STAT1 C17orf67 NR0B1 SLC26A11 TULP4 BMP3 CREB3L1 TGFBR2 KLF10 FZR1 SOX6 BGN GNAS
SOX5 ARSB DNASE1L2 CALCA DHODH TGFB1 COL3A1 LRP4 OFD1 IGF1 FOXM1 PRPSAP2 ADAMTS20 HOXD12 FUZ SPP1 CYP21A2 NUBP2 POLR1F ATRNL1 SLC26A7 FN1 CALM3 CALM2 COL11A1
TRIP11 CALM1 RUNX3 EFNA4 SLC26A5 TINAGL1 IRF6 HRAS CHST3 MMP13 BMPR1B HEMK1 ACP3 HOXD1 PLS3 NUBP1 VWA2 PIK3R2 MEGF8 PRRX2 WNT9A BPNT2 TGFB2 PAX9 JAG1
IFT80 LIG3 SLC26A9 SPRY1 EN1 HOXD11 WWP2 GNPTAB RAB33B SOSTDC1 FAM120A LOX PEPD TCF12 COL26A1 ISOC1 SLC26A6 GOLGB1 EFTUD2 PORCN MKRN1 CKAP5 NECTIN1 TOE1 DDX11L8
DDX11 TBX4 SLC13A2 CKM DRC5 TGFBR1 OSTN RNPS1 LAMA5 WNT7A TM7SF2 CBL BARX2 HMX2 FBLN1 ANKH IKBKG PRPSAP1 HAND2 SUFU LRP6 FGF17 COLEC11 CCNL2 FGF22
SPTA1 ATF2 DLG2 TBX6 GPC3 MMP23B HOXA4 GDF7 BMP6 CHD2 SLC13A1 ASXL3 CYP17A1 CDON STRA6 HOXA13 ZFHX4 RLIM OAZ2 KLF7 LBR NUDT6 FMOD TCF3 IGF1R
ADAMTS9 BRD4 P4HB ARSH YIPF4 CDKN1C CBFB POLE2 MANF DLX3 SLC13A3 FOXK2 ARSL MAN2B1 P3H2 ASPN EIF4A3 CER1 PCYT1B HTN3 WIPF1 CYP19A1 TWIST2 COL5A1 SOX14
GDF6 CHRDL1 SOX10 NANOS3 FGF18 NT5M RPS14 ERCC6 EIF2AK3 MYO9A EIF6 LIN37 PCP2 KRIT1 TTC21B NPNT GAS1 NOTCH2 BCS1L DAD1 NOTCH2NLA ZFX SMAD2 ADAMTSL4 RGPD1
PTCH2 SLC26A4 C3orf18 HOXD8 EPYC KCNJ2 ALX3 MAPKAPK3 GUSB GDF11 HIP1 DOK7 ALX1 TBX18 BMPR1A MIR4315-1 MIR4315-2 ADAMTS5 WIF1 RCE1 RASIP1 TLL1 WDR72 UPF3B MAT1A
TCOF1 SOX21 E4F1 AMELY GLI1 DNM2 APPL1 ZPBP2 SALL1 SLC26A1 GREM1 PGAM2 PDGFRB DCAF7 TRPS1 GATA4 BMPER SP6 EP300 STARD8 SMAD5 PART1 MFAP5 VPREB1 RAPSN
AMELX ADAMTS4 NF1 POFUT1 CIDEB SRA1 FNDC3B SOX2 SGCE SARNP PRPS1L1 OGN TUFT1 KIF27 NPTXR GPC6 MIA ADO CSF1R LOC102724852 MEPE TNFRSF11B CDK10 ZEB2 DDR2
HIVEP2 WDR19 CHURC1 SON ESRP1 PYGO2 PHEX CASS4 STOML2 PDE1C ST7 FGF13 DUSP22 PRRX1 ITGA2 RARRES1 STRCP1 CTSS STRC SLC17A5 ATRN CTSA EFNA2 MYCN TNC
COL7A1 TNNT3 DOCK3 CACNA2D2 MATR3 FLNA PTPRO HOXD10 FGF6 EBP CCNB2 NDE1 GRB2 BHLHE41 EDARADD PITX1 DCLK3 BRIP1 WNT2 STAT5B RECQL5 SCTR HDAC4 SDC3 SFRP2
WRN INHBA GET4 TRIM47 TBX5 VPS13D BHLHE40 MAPK1 LTBP3 HOPX FMN1 GRIP1 LTBP2 RBPJ RNASEH1 HOXD3 CHST14 GOSR2 BAG4 TRPV6 GPC1 HSPG2 MYH3 NR5A1 WNT10A
SH3PXD2B BBS9 AFDN EPHA7 PAX1 GNLY FHL1 EXT2 CUL4B PDE4B SP8 COG1 CCM2 CHST8 AKAP5 PRAC1 OCM2 SLC30A2 PHF12 ABHD5 ZBTB7A HMCN1 ARSD CYP26B1 DEFA1B
DEFA1 TFEC OCM CDKN1A ABHD14A SMURF1 SYNE1 SYCN SEMA5A GJC2 ADAM23 FGF23 CHSY1 SNRPN PPP3R1 FARP2 CHRD ADAMTSL2 NCAN STAT5A GGT2P ACP5 KARS1 USB1 TNNI2
SPRY2 TNNC2 ACVR1 ALDH1A3 NFKBIE CUL7 ZNF664 IGF2BP3 TBX3 DLX4 CNTLN WNT11 STS COX16 CNTN4 HSH2D CD47 FOXF2 BBS4 TPM2 VCAN ADAMTS10 TSHR CEBPB ILK
TARP HTRA1 DYRK1B HOXC8 CHD7 EXD2 SHOC2 ADAR KIF3A TSKU AMIGO2 PAPLN RECQL ADCY2 MYH4 AMBN PHF6 MEGF6 CENPL EIF2S1 TWNK HOXC11 FOXQ1 PSIP1 RNASEH2A
ADAM21 SUSD6 B3GLCT SLC39A9 ZFYVE27 GYPA GNA15 HOXC5 KIAA0586 MED25 STOM PTK2B CLEC3A NACA CHRNA1 LRP2 CLEC2B GCK GNA11 FKBP9 FKBP7 DCAF5 STK25 FKBP8 NPR3
SLC8A3 MYH8 DDIT3 DAZAP2 PLOD1 SMAD4 VSX2 FKBP3 FGF19 STX16 CHRNG WNT5A GYPE FKBP6 MYH1 VANGL2 CREB1 GALNT16 WNT3A COL4A5 SYNJ2BP CHSY3 FOXN3 THEM4 RAI1
MAGEA4 MGAT5 KIF1A PRELP PFDN4 ECEL1 RP9 RBM10 ERCC2 KCNB2 NDP CFLAR NCOR2 SNTA1 CHD6 LHX4 SLURP1 STX5 D2HGDH KCNJ8 FZD9 FSCN3 BMP10 CNTN1 MYH2
ALG6 ADAMTS17 NR3C2 RORA ICMT ADRA1B FST RYR1 LMNA PRKG2 MAP4 TRAPPC9 CHRND COL5A2 FSCN2 ECM1 JAK1 CLCN7 LPCAT3 PGRMC1 EXT1 GPR35 GOLPH3 TGM6 NIN
ATRX FLII DNM3 CSPG4 FRZB HEY2 TCIRG1 PASK HMMR WWTR1 FGD1 HSP90B1 PKD1P6 PIGN APBB1 SOX3 ADAMTS12 CAND2 OAZ1 TNNT1 TFEB SMAD7 JAG2 PRLH ERH
OMD MYBPC1 ADAMTS7 HESX1 MC2R HDAC3 WRNIP1 MAP3K7 MAP2 FANCL SRSF5 ZFY NOTCH3 ETV5 FIG4 MAPK11 SLC7A11 DCLK1 WNK4 NOTCH4 LMAN1 ACTN1 ADGRV1 CAMK1 CHD1
SEPTIN5 GDAP1 WNK1 EED DHCR24 BMP8B PDE4A YWHAE SCD5 DLK1 PPP1R15A ADRB2 HDLBP GPC5 TMPRSS13 PDE3A THBS4 SMAD6 CLPS SOX11 AIRE REN IGFBP6 CALCR STK39
SOX17 DSE GHRH LTBP1 VWF NPPA CHRM1 SOX4 NPR1 DNAH8 PMP22 GK LMX1B MED12 PGM3 TOB1 FGR HOMER1 HYAL1 GML CDC37 RD3 SLC6A7 DIRAS3 NEFM
CTNND2 IGLV2-14 CASP2 ZP3 FYN HHIP NAIP THBS2 SPAM1 TPM3 AMER1 WDR20 ADAM28 ZIC2 ADD2 PAFAH1B1 SMO ADRA1D MTM1 LORICRIN PCNT MAP2K3 BCOR GAP43 CISH
MAPT FLNC EN2 RUNX1T1 SUOX SELENON TALDO1 FKBP2 IL6R CYP2A6 PLP1 CAMK1D PPOX MACROH2A1 DLG3 ACVR2A NR2E3 CDAN1 FZD1 NOTO EFEMP2 FBXO42 HOXD9 BOC PROKR2
PCNA IL32 CANX ACTA1 SIX2 KMT2B EPHX1 NAGLU DYRK1A WNT10B UGP2 AHSG HAPLN1 MYOT DVL1 HOXA9 ANXA1 CREBBP SDC2 UBD RANBP2 MGAM NRXN1 PVALB ID1
FUCA2 HOXA1 MITF POMC PPA1 DPYD MIR145 VEGFB FOXC1 LSS AKT2 AGA DLL1 PITX2 PTPA HSD17B1P1 ITGA3 CA6 NDN MUSK MKKS BBOX1 DAZL FKTN TYK2
MCM8 ASPH SMPD2 MMUT LHX3 IRF1 PRKACA BLNK CYFIP2 ALAS2 FOXL2 APAF1 SIX3 NPPB HNF1B HTR1B MAGEE1 PRKCZ CPLX3 SCNN1G MCM5 PTPN11 STAT3 CA2 DSC3
BCR GH2 LAP3 MARK2 TES PROK2 NUMB CEBPD NHS OCA2 SLC22A12 MMD STX8 CRMP1 CFTR AGO2 MPIG6B SATB2 PTPRZ1 IGFBP1 KHDRBS3 RHOA MARK3 TMEM51 HSD3B1
TRIM37 PPT1 SPAST MASP1 LARGE1 CASP8 TBX1 ATF4 NBN CRH ATXN1 BANF1 RBP4 AKT3 HMX1 MIR146A FUCA1 ANXA3 IGFBP3 FSCN1 KRT18 NID1 SMN1 KLF4 MYOG
MLX CLEC10A KMT2A NUP98 WT1 EPHB3 CYP26A1 CAPN10 NOX4 PARK7 EMX2 ETS2 PDCD1 PIK3CG PEG10 SULT2B1 PADI4 FURIN SLC10A1 MCPH1 SFRP1 HSPA4 ANOS1 GDF2
